MP:0008877 abnormal DNA methylation
Mus musculus, Enrichr library MGI Mammalian Phenotype 2017

Set type: genes associated with a phenotype

Genes (27):
Piwil2, Dppa3, Gcm2, Rnf4, Zbtb16, Uhrf1, Epm2a, Kmt2b, Mbd4, Snrpn, Kcnq1ot1, Dnmt3b, Tsix, Smchd1, Gnas, Sp3, Tdrkh, Xist, H19, Gnasas1, Bap1, Airn, Mis18a, Tdg, Setd1a,
Zfp42, Rasgrf1
